# chromatin organization

Organism: Mus musculus
Source: miEAA, miRPathDB GO Biological process mature

microRNAs (4):
mmu-miR-222-3p mmu-miR-2861 mmu-miR-3078-5p mmu-miR-501-5p
